Organism: Homo sapiens
Source: DSigDB
Evidence: PubChem bioassay activity

Targets (4):
- CHRM1 (cholinergic receptor muscarinic 1)
- CHRM4 (cholinergic receptor muscarinic 4)
- CHRM5 (cholinergic receptor muscarinic 5)
- PLCG1 (phospholipase C gamma 1)

Compound: GLYCOPYRROLATE
